Organism: Homo sapiens
Source: Enrichr library Orphanet Augmented 2021
Set type: genes associated with a disease
Resource: http://www.orphadata.org/

Genes (101):
- ADAM9 (ADAM metallopeptidase domain 9)
- AHNAK2 (AHNAK nucleoprotein 2)
- AMOTL2 (angiomotin like 2)
- ANTXR1 (ANTXR cell adhesion molecule 1)
- APBB2 (amyloid beta precursor protein binding family B member 2)
- APP (amyloid beta precursor protein)
- ARHGAP29 (Rho GTPase activating protein 29)
- ARHGEF28 (Rho guanine nucleotide exchange factor 28)
- ARSJ (arylsulfatase family member J)
- ASPH (aspartate beta-hydroxylase)
- AXL (AXL receptor tyrosine kinase)
- BCAR3 (BCAR3 adaptor protein, NSP family member)
- CAP2 (cyclase associated actin cytoskeleton regulatory protein 2)
- CAV1 (caveolin 1)
- CAV2 (caveolin 2)
- CAVIN1 (caveolae associated protein 1)
- CCN1 (cellular communication network factor 1)
- CCN2 (cellular communication network factor 2)
- CD59 (CD59 molecule (CD59 blood group))
- CHST3 (carbohydrate sulfotransferase 3)
- COL12A1 (collagen type XII alpha 1 chain)
- COL4A1 (collagen type IV alpha 1 chain)
- COL4A2 (collagen type IV alpha 2 chain)
- CRIM1 (cysteine rich transmembrane BMP regulator 1)
- CTTNBP2NL (CTTNBP2 N-terminal like)
- DCBLD2 (discoidin, CUB and LCCL domain containing 2)
- DDAH1 (dimethylarginine dimethylaminohydrolase 1)
- DOCK1 (dedicator of cytokinesis 1)
- EFEMP1 (EGF-like fibulin extracellular matrix protein 1)
- EGFR (epidermal growth factor receptor)
- EHD2 (EH domain containing 2)
- EPHA2 (EPH receptor A2)
- ERRFI1 (ERBB receptor feedback inhibitor 1)
- EXT1 (exostosin glycosyltransferase 1)
- FAM114A1 (family with sequence similarity 114 member A1)
- FAT4 (FAT atypical cadherin 4)
- FERMT2 (FERM domain containing kindlin 2)
- FKBP9 (FKBP prolyl isomerase 9)
- FN1 (fibronectin 1)
- FRMD6 (FERM domain containing 6)
- GNG12 (G protein subunit gamma 12)
- GPX8 (glutathione peroxidase 8 (putative))
- HTRA1 (HtrA serine peptidase 1)
- ITGA3 (integrin subunit alpha 3)
- ITGAV (integrin subunit alpha V)
- KIRREL1 (kirre like nephrin family adhesion molecule 1)
- LAMB1 (laminin subunit beta 1)
- LAMB2 (laminin subunit beta 2)
- LAMC1 (laminin subunit gamma 1)
- LOX (lysyl oxidase)
- LOXL2 (lysyl oxidase like 2)
- LTBP2 (latent transforming growth factor beta binding protein 2)
- MET (MET proto-oncogene, receptor tyrosine kinase)
- MYO1B (myosin IB)
- MYOF (myoferlin)
- NCKAP1 (NCK associated protein 1)
- NRP1 (neuropilin 1)
- NTN4 (netrin 4)
- NUAK1 (NUAK family kinase 1)
- OSMR (oncostatin M receptor)
- P4HA2 (prolyl 4-hydroxylase subunit alpha 2)
- PALLD (palladin, cytoskeletal associated protein)
- PAM (peptidylglycine alpha-amidating monooxygenase)
- PARVA (parvin alpha)
- PHLDB1 (pleckstrin homology like domain family B member 1)
- PHLDB2 (pleckstrin homology like domain family B member 2)
- PLK2 (polo like kinase 2)
- PLOD2 (procollagen-lysine,2-oxoglutarate 5-dioxygenase 2)
- PLS3 (plastin 3)
- PPFIBP1 (PPFIB scaffold protein 1)
- PPIC (peptidylprolyl isomerase C)
- PRSS23 (serine protease 23)
- PTPN14 (protein tyrosine phosphatase non-receptor type 14)
- PTPN21 (protein tyrosine phosphatase non-receptor type 21)
- PTPRK (protein tyrosine phosphatase receptor type K)
- PXDC1 (PX domain containing 1)
- RAI14 (retinoic acid induced 14)
- RAPH1 (Ras association (RalGDS/AF-6) and pleckstrin homology domains 1)
- RASAL2 (RAS protein activator like 2)
- RASSF8 (Ras association domain family member 8)
- RBMS2 (RNA binding motif single stranded interacting protein 2)
- RND3 (Rho family GTPase 3)
- S100A16 (S100 calcium binding protein A16)
- SAMD4A (sterile alpha motif domain containing 4A)
- SCARA3 (scavenger receptor class A member 3)
- SEPTIN10 (septin 10)
- SH3BP4 (SH3 domain binding protein 4)
- SH3D19 (SH3 domain containing 19)
- SNX7 (sorting nexin 7)
- SRPX2 (sushi repeat containing protein X-linked 2)
- STARD13 (StAR related lipid transfer domain containing 13)
- SYDE1 (synapse defective Rho GTPase activating protein 1)
- SYNC (syncoilin, intermediate filament protein)
- TEAD1 (TEA domain transcription factor 1)
- TGFB2 (transforming growth factor beta 2)
- THSD4 (thrombospondin type 1 domain containing 4)
- TJP1 (tight junction protein 1)
- TM4SF1 (transmembrane 4 L six family member 1)
- UACA (uveal autoantigen with coiled-coil domains and ankyrin repeats)
- WWTR1 (WW domain containing transcription regulator 1)
- YAP1 (Yes1 associated transcriptional regulator)

Gene set: Colobomatous macrophthalmia-microcornea syndrome ORPHA:468672
